Organism: Caenorhabditis elegans
Source: WormEnrichr library Anatomy GeneRIF Predicted zscore
Set type: genes predicted for the term from their co-expression with genes already linked to it

Genes (200):
top-2 pix-1 F48F7.6 ssl-1 swsn-7 C07D10.5 fbxc-40 unc-84 efn-4 chdp-1 coh-1 ced-11 isw-1 jmjd-3.2 chd-7 alg-2 cya-1 C52B9.8 zeel-1 wnk-1 asd-1 baz-2 mcd-1 M02D8.3 dpy-28
T09B4.5 gei-8 rif-1.1 sftb-1 abl-1 crb-1 magi-1 spr-4 cec-8 R09F10.3 die-1 nfya-1 inx-3 adr-1 hmr-1 T05H10.4 dpy-26 K11G12.6 ZK1053.4 lam-1 sma-1 F44F1.6 mtm-3 F33E2.5 lin-35
epg-7 efl-1 swsn-1 cnt-2 egl-27 nrde-3 fbxc-51 cht-1 rbr-2 pop-1 grdn-1 cfz-2 ani-1 sax-3 F33H2.3 F46H5.4 W05H9.4 H28G03.2 C39B5.2 spat-3 Y82E9BR.17 git-1 dpy-22 utx-1 vav-1
mec-8 spr-3 chd-3 C06B8.7 div-1 syd-2 apr-1 cdh-4 unc-40 C35E7.5 F29G9.1 myrf-2 cdc-25.2 swan-1 vab-1 spc-1 dnj-27 bet-2 citk-1 sdc-1 hel-1 spt-5 sur-2 pqn-65 hcp-6
swsn-9 igcm-3 amx-1 mcm-7 cbp-1 kle-2 epg-2 bath-9 sor-1 nurf-1 atg-2 htz-1 taf-3 nono-1 pqe-1 ham-3 C01G6.3 emb-5 cdl-1 let-526 sup-26 lam-3 EEED8.15 tlk-1 tol-1
smc-3 F28H6.4 unc-37 F16B12.6 cdt-1 mep-1 arrd-4 ZK154.5 jmjd-2 cls-3 pkn-1 attf-2 F53B3.5 sdn-1 set-16 swsn-6 swsn-4 lrk-1 cec-5 cdk-4 src-1 prp-8 lin-15B sop-2 pbrm-1
C05D9.7 cam-1 hmg-1.2 pqn-15 vang-1 T26C12.3 gei-4 hmp-1 sdc-3 lin-53 sys-1 ztf-6 F54D5.5 R09E10.5 dpy-27 lin-13 lin-12 ubc-3 arrd-1 dpy-21 lrp-2 cfim-2 ztf-11 lin-66 lam-2
nsy-1 C17E4.20 pat-3 phf-10 lsy-2 rig-4 tba-1 F12F6.1 let-418 zen-4 ebax-1 ten-1 sex-1 elt-1 tam-1 K09E9.3 F31A3.5 hrpr-1 lsd-1 Y46H3C.7 mbk-1 elks-1 Y82E9BR.1 mab-20 epi-1

Gene set: gonadal primordium
